Gene list: regulation of lens fiber cell differentiation (GO:1902746)
Species: Danio rerio
Database: FishEnrichr library GO Biological Process GeneRIF Predicted zscore
Set type: genes predicted for the term from their co-expression with genes already linked to it

Genes (129):
ajuba akap12b anln apela asb11 aspm asz1 aurka aurkb avd axin1 bmb cad ccnb1 ccnb2 ccnd1 ccne1 cdc25b cdh1 cdk2 cdk9 cdt1 chd7 chd8 cnot8
ctcf ctnna1 ctnnb2 ctsba cyp11a1.1 ddx27 ddx39ab desi2 dkc1 dtl dvl2 eif4ebp3l elavl1a eomesa epb41l5 epcam esco2 etv4 ezh2 fbl fgfr1a foxh1 gdf3 gdf9 gna13b
gspt1l hcfc1a hdac1 hmmr ippk irag2 jmjd6 kif11 larp7 llgl1 lmo7b lnx2b lpar2b mapk14a med24 metap2b micall2a micall2b mych mylipa nanog ncapd2 ncaph nipblb nolc1
nucleolin nusap1 pak4 pard6gb pcna pip5k1aa plk1 plrg1 plxnb2a.1 porcnl pou5f3 prmt6 prpf8 rac1a racgap1 rad21a rarab rbpja ror2 ruvbl1 ryk sae1 sall4 sass6 septin9a
slc16a3b slc43a1a smad5 smarca4a smyd5 snai1a snu13b sox11b sox19a sox19b sox3 spns1 ssrp1a stm tbp tbx16 tdgf1 tjp3 tmprss4a tnpo2a top2a tor1 ttk uhrf1 unga
vangl2 vox vrtn znf574
